# Ocular albinism, type I

Organism: Homo sapiens
Source: DisGeNET, all sources
Class: Disease or Syndrome

Score 0.3 or more (1):
- GPR143 (G protein-coupled receptor 143)

Score below 0.1, mostly text-mined (37):
STS, TYR, ADRA1A, ADRA2B, BRS3, CLCN4, EDNRA, GPR42, SSTR4, LPAR2, CXCR6, ACKR3, SLC24A5, ABCA4, APEX1, SHROOM2, DMD, ERG, GNAI3, OCA2, FZD4, PPIG, LPAR3, SLC45A2, MREG,
LGR6, LRMDA, TBL1Y, MRGPRX3, MRGPRX4, GPR151, SLC38A8, OXER1, GPRC6A, MRGPRX1, VN1R17P, GPR166P

UMLS: C0342684
